Organism: Rattus norvegicus
Source: Rat Genome Database, Mammalian Phenotype annotations

Genes whose perturbation gives this phenotype (1):
- Arsb (arylsulfatase B): PMID:21887218

Phenotype: abnormal synovial joint membrane morphology
any structural anomaly of the connective tissue membrane that lines the cavity of a synovial joint and produces the synovial fluid; it lines all internal surfaces of the cavity except for the articular cartilage of the bones
Identifier: MP:0030866
Synonyms: abnormal stratum synoviale morphology; abnormal synovial joint lining morphology; abnormal synovial layer of articular capsule morphology; abnormal synovial membrane of synovial joint morphology
Parent terms: is a abnormal synovial joint morphology
